GO term: acrosin binding
Species: Rattus norvegicus
Database: Gene Ontology annotations
Description: Binding to acrosin, a protein that is found in the acrosomes of sperm and possesses protease and carbohydrate binding activities.
Identifier: GO:0032190
Parent terms: is a enzyme binding
Aspect: molecular function
Evidence codes: IBA biological aspect of ancestor; ISO sequence orthology

Genes annotated directly (5):
- Serpina5 (serpin family A member 5): enables, ISO
- Zp1 (zona pellucida glycoprotein 1): enables, IBA
- Zp2 (zona pellucida glycoprotein 2): enables, IBA; ISO
- Zp3 (zona pellucida glycoprotein 3): enables, IBA; ISO
- Zp4 (zona pellucida glycoprotein 4): enables, IBA; ISO
